# TBX21 (T-box transcription factor 21)

Organism: Homo sapiens
Source: ChEA3 tissue library, other lower GI
Content: genes co-expressed with the factor in samples of this tissue

Co-expressed genes (300):
RP11-1094M14.8, UBASH3A, CD3E, STAT1, TRAV2, OAS3, PRF1, GATA3, TRAV8-2, FCGR1CP, EFEMP1, PARVG, OAS2, TRAV21, GZMB, CXCL9, SIRPG, FCGR3A, ARHGAP9, CFH, BTN3A1, RSAD2, PARP9, RASAL3, CD247,
XXBAC-BPG116M5.17, ARHGAP25, ENPP2, MROH5, TRBV6-2, ARHGAP30, WNT1, HLA-DPA1, CD8A, HCG4P11, BTN3A3, HCLS1, C1QB, CD2, CXCR2P1, AIM2, IGHV1OR15-4, RP11-361C13.1, C1QC, TRBJ1-5, BCL2L2, TRBV10-2, MYBPC2, CTSZ, WNT10B,
SAMD9L, TRBC1, CCL1, CH17-212P11.5, IGHV1-17, ARHGDIB, SIGLEC1, PTPRCAP, SARAF, C11orf21, YWHAH, IL10RA, IGHV7-27, CD244, TRAV12-1, TBC1D10C, TNFSF8, COL4A4, TRBV5-6, TRAV1-2, TRBV13, GIMAP6, PARP12, GBP5, ARPC2,
MAOB, SERPINB5, IGHV1-69-2, STUM, ZAP70, MS4A6A, PENK, PF4, TAGAP, HLA-DRB4, TRBV6-6, TMC8, KISS1R, CD300A, CDC42SE1, KCNK3, TRPC2, TRBJ1-2, RP11-1167A19.6, IGLC7, CAPN2, FCGR3B, PTCRA, IRF9, LRRC15,
RP11-618I10.3, GRAP2, GPD1L, TYMP, IGHG1, CXCL10, LTA, BTN2A1, ALDH9A1, ISCU, PHOSPHO1, CDCP2, KRT14, GHITM, CHRDL1, TRAV38-1, DCN, TAFA4, RGCC, HLA-B, PRKCH, RP1-66C13.4, GIMAP4, SBDS, B2M,
IGKV1OR9-1, MKRN1, SRIP3, CARD17P, XAGE2, IGLV3-19, PLCB2, SKOR2, CCR5, USF1, RPL7AP64, LCP1, HSD11B1, IKZF1, OR2I1, GDF2, IFI44L, ARHGEF1, RASSF5, IL33R, RNF112, AC103563.2, E2F3P1, GFI1, IL2RB,
AC233755.1, LCP2, IGFBP1, IGKV1OR2-3, HBA1, HLA-DOA, PARP10, FEZF2, DOK2, TREML1, CMKLR1, EPYC, APOBR, UGT1A12P, RBM22P3, SDHD, DENND1C, IGHV1-69, TTC24, RALB, SERPINA3, GIMAP8, DKK1, PCDH20, KRT16P6,
MX1, HK2, CTXN3, RP11-423F24.3, FCGR2C, HLA-E, ABI3BP, IFI44, PDCD1, CD74, DLST, CBX7, MTND4P22, ERVV-2, CSHL1, IGKV3-15, RNF19B, NRROS, GBP1, SP8, CIB4, BECN1, TRAV27, RP11-231C14.5, IGHV1OR15-1,
RP11-294C11.4, ARHGAP4, C1S, PROSER1, KRT17P8, THEM7P, UBD, TRAV29DV5, STAT5A, MFSD1, DCAF8, HLA-DRB1, NFE2L1, PRL, BIN2, HLA-DRA, STAT6, DEFA8P, FYB1, RAB1A, RP11-740C1.2, LRRK1, CRLF1, S100A2, MAPRE1,
TRGVA, ATP13A3, GZMH, CORO1A, LDHA, STX16, LBX1, CHMP4B, CCR2, KDR, LUM, CNR1, IFIT3, HIGD1A, PRUNE2, RAC2, MMRN1, SYNPR, MS4A4A, ISY1-RAB43, PRG2, IGLV3-10, CTC-339O9.2, NLRC5, HBB,
ARPC5, ST3GAL5, CTSL, GALNT15, RUNX3, GIMAP5, HHLA1, ABLIM2, TRAV8-6, LMO2, CAB39L, RASGRP2, WIPF1, UAP1, IGHJ1, CSH1, CTC-429P9.4, IGLV3-26, CNBP, TRAV9-2, FOSL2, UQCRC2P1, SLAMF8, ADCY7, MYEOV,
HLA-F, EVI2B, FAM219A, PPBP, CD59, LCK, OSTF1, CTC-435M10.3, LCE1C, GIMAP1-GIMAP5, TRAF1, FLI1, IGHV3-36, TRBV6-4, TRAV19, CALCOCO2, OPTN, MSR1, IKBKB, BX842568.1, CYBB, SIPA1L2, YPEL5, CD5, CYP26B1
